# lithocholic acid binding

Organism: Canis lupus familiaris
Source: Gene Ontology annotations
Aspect: molecular function
Evidence codes: IEA electronic annotation

Binding to lithocholic acid.

Genes annotated directly (1):
- VDR (vitamin D receptor): enables, IEA

Identifier: GO:1902121
Synonyms: LCA binding
Parent terms: is a steroid binding; is a bile acid binding
